# GOBP_NEGATIVE_REGULATION_OF_WOUND_HEALING_SPREADING_OF_EPIDERMAL_CELLS

Organism: Mus musculus
Source: MSigDB 2026.2.Mm, GO biological process

negative regulation of wound healing, spreading of epidermal cells

Members (5):
- Clasp1 (CLIP associating protein 1)
- Clasp2 (CLIP associating protein 2)
- Pten (phosphatase and tensin homolog)
- Phldb2 (pleckstrin homology like domain, family B, member 2)
- Fignl2 (fidgetin-like 2)

Exact source: GO:1903690
